Organism: Homo sapiens
Source: miEAA, miRPathDB GO Biological process mature

microRNAs (25):
- hsa-miR-106a-5p
- hsa-miR-205-5p
- hsa-miR-23b-3p
- hsa-miR-1179
- hsa-miR-223-3p
- hsa-miR-199a-5p
- hsa-miR-9-5p
- hsa-miR-125a-5p
- hsa-miR-218-5p
- hsa-miR-4328
- hsa-miR-125b-5p
- hsa-miR-203a-3p
- hsa-miR-135b-5p
- hsa-miR-221-3p
- hsa-miR-590-5p
- hsa-miR-574-3p
- hsa-miR-34a-5p
- hsa-miR-378a-3p
- hsa-miR-29b-3p
- hsa-miR-181a-5p
- hsa-miR-146a-5p
- hsa-miR-23a-3p
- hsa-miR-135a-5p
- hsa-miR-155-5p
- hsa-miR-139-5p

microRNA set: positive regulation of myeloid cell differentiation
